# D-glucose Transmembrane Transporter Activity (GO:0055056)

Organism: Homo sapiens
Source: Enrichr library GO Molecular Function 2026
Set type: genes annotated to a Gene Ontology molecular function
Resource: http://www.geneontology.org/

Genes (21):
SLC2A3, SLC2A11, SLC2A2, SLC2A8, SLC5A1, SLC2A10, SLC2A6, PPBP, SLC45A1, SLC2A14, SLC2A4, SLC5A4, SLC2A9, SLC2A1, SLC2A7, SLC2A5, SLC2A12, SLC5A2, SLC60A2, SLC45A2, SLC5A3
